Organism: Mus musculus
Source: miEAA, miRTarBase mature

microRNAs (1):
- mmu-miR-1264-3p

microRNA set: Wac
